Classical Lissencephalies and Subcortical Band Heterotopias
Homo sapiens, Rat Genome Database disease ontology annotations

Disorders comprising a spectrum of brain malformations representing the paradigm of a diffuse neuronal migration disorder. They result in cognitive impairment; SEIZURES; and HYPOTONIA or spasticity. Mutations of two genes, LIS1, the gene for the non-catalytic subunit of PLATELET-ACTIVATING FACTOR ACETYLHYDROLASE IB; and DCX or XLIS, the gene for doublecortin, have been identified as the most common causes of disorders in this spectrum. Additional variants of classical (Type I) lissencephaly have been linked to RELN, the gene for reelin, and ARX, the gene for aristaless related homeobox protein. (From Leventer, R.J., et al, Mol Med Today. 2000 Jul;6(7):277-84 and Barkovich, A.J., et al, Neurology. 2005 Dec 27;65(12):1873-87.)

Identifier: DOID:9008500
Synonyms: agyria pachygyria band spectrum; classical lissencephalies; Classical Lissencephaly; Classical Lissencephaly Syndrome; Classic Lissencephaly; Heterotopias, Subcortical Laminar
Parent terms: is a lissencephaly; is a X-Linked Intellectual Developmental Disorders
Evidence codes: EXP inferred from experiment; IAGP association of genotype and phenotype

Genes annotated directly (3):
- DCX (doublecortin): EXP from CTD; IAGP from ClinVar PMID:10369164; IAGP PMID:11071144; 3 more
- LAMB1 (laminin subunit beta 1): IAGP from ClinVar; IAGP from ClinVar PMID:16199547
- MNT (MAX network transcriptional repressor): EXP from CTD PMID:15028671
